# renal water absorption

Organism: Macaca mulatta
Source: Gene Ontology annotations
Aspect: biological process
Evidence codes: IEA electronic annotation; ISS sequence or structural similarity

A renal system process in which water is taken up from the collecting ducts and proximal and distal loops of the nephron. In non-mammalian species, absorption may occur in related structures.

Genes annotated directly (3):
- AVPR2 (arginine vasopressin receptor 2): involved in, IEA
- HAS2 (hyaluronan synthase 2): involved in, ISS
- HYAL2 (hyaluronidase 2): involved in, ISS

Identifier: GO:0070295
Synonyms: nephron water absorption; renal water reabsorption
Parent terms: is a renal water transport; is a renal absorption
